Regulator: EN1 (engrailed homeobox 1)
Species: Homo sapiens
Database: RegNetwork

Targets (3):
- JUN (Jun proto-oncogene, AP-1 transcription factor subunit)
- PAX6 (paired box 6)
- UTRN (utrophin)
